Organism: Homo sapiens
Source: Harmonizome dataset HMDB Metabolites of Enzymes
Set type: metabolite
Association: protein-metabolite associations by manual literature curation
Measurement: association by literature curation

Genes (34):
PNLIP, PNLIPRP1, MOGAT1, CPT1A, CPT1B, LPL, DGAT2, CETP, P4HB, CD36, PNPLA4, CEL, MTTP, MOGAT3, MGLL, PNLIPRP2, CPT2, APOE, APOC3, LIPC, LIPG, APOB, LIPA, CES1, LIPE,
LIPF, APOA1, SLC27A1, DGAT1, PNPLA3, MOGAT2, APOA4, PLB1, APOA5

Set: TG(18:3(6Z,9Z,12Z)/22:5(7Z,10Z,13Z,16Z,19Z)/20:5(5Z,8Z,11Z,14Z,17Z))
Link: http://www.hmdb.ca/metabolites/HMDB53233
